ZNF555 (zinc finger protein 555)
Homo sapiens, ChEA3, GTEx co-expression library

Content: the 300 genes whose expression follows the factor's most closely across GTEx samples

Co-expressed genes (300):
MKRN2, MTNAP1, KLHL11, ERCC4, ZNF829, CDKL3, ZNF677, ZNF546, DNAJC21, NKAPL, KATNA1, FAM220A, TLK2, ZNF569, AGBL3, LINC02175, CEP85L, NDUFAF7, TTBK2, THUMPD3, PCM1, IPO5, SPATA25, KIAA0586, DRG1,
CEP76, AFG1L, ZNF570, ADNP-AS1, TRMT1L, CUL1, INCA1, RPP38, CEP350, ZKSCAN2, MROH8, PIAS2, MCMDC2, TBP, UBTD2, GIGYF2, HOMEZ, GID4, AARSD1, THAP9, NDUFV2-AS1, C19orf44, ALKBH3-AS1, ANKAR, HEATR4,
C16orf86, GPR135, USP42, GRK4, SPATA24, ATP1A4, CCDC121, DHX57, YBX1, GKAP1, WDR53, ZBTB20, CCDC197, BRAP, METTL22, CUL3, POLR2D, DCAF1, PPM1J, ZFP91, ZSCAN29, TAF5, CATSPER3, ST7L, CCDC91,
HCFC2, DDX20, TSSK4, PRC1-AS1, C10orf88, COIL, XRRA1, SETD9, SUV39H2, CEP63, ZNF433, TEX56P, ZNF709, ZBED8L, PKDREJ, USP44, SENP8, ZC3H14, ZFAND4, ADAM21, PLAAT1, USP2, ATRIP, DCUN1D1, SFMBT1,
EIF4ENIF1, MROH5, MFF, CCDC7, ZNF473, NBR1, CCDC126, MEIOC, DYNLT2, MISFA, ERVW-1, TPP2, HYLS1, ESCO1, CCDC89, PKD2L2, CCDC63, DNAJB7, AURKC, PIPSL, ALMS1, CCSER2, CABLES2, ATP23, USP25,
SPESP1, CRAT, ST7-OT4, C2orf42, GLRX2, ZKSCAN5, TUBG1, PRKAR2A-AS1, MRGBP, KIZ-AS1, C1orf56, LCA5L, FIMP1, SPATA21, ATP8B5P, ABHD1, LINC02395, TFDP2, YPEL1, IHO1, STARD13-AS, CATSPER4, CIMAP1D, C16orf95, MEX3C,
FAM222B, SWT1, AGBL1-AS1, SMG7-AS1, SBNO1, IFT70A, NEK10, RFPL3S, BOLL, TULP2, EDRF1, SLC35G3, MLF1, CATSPERT, MTPAP, KCNV2, DYRK4, ART5, AKAP1, MEX3B, DYNC2I1, ZNF879, BLTP3A, RNF148, ZNF420,
DRC5, MORC2, DSCR9, ZNF233, SYCE2, CCDC27, PRMT5-AS1, ACTRT3, FBXO25, DBIL5P, ELP5, CIBAR1, TAF4, ZNF565, ZNF574, GARIN1A, FAM186B, SNAPC3, SPATA31G1, SPATA7, AKNAD1, KDM4D, RNF32, PRSS55, HSF2BP,
RGSL1, ELOA2, CCDC182, NSUN4, KLHL10, ERICH2, CCDC116, SRRM5, HSPA1L, SLC22A14, TBC1D28, LRRC52, CCDC87, ADAM32, PDZD9, CCT6B, CIMIP4, EQTN, FBXW10, FBXO24, ODF2, DPEP2NB, CNBD2, CALR3, OR2H1,
CFAP97D1, SYNJ2BP, AKR1E2, NUP98, FAF1, TRIP12, SMIM2, LINC02583, SUN5, EFCAB5, C12orf60, BTG4, TEKT3, ATG9A, TEX38, PJVK, TBC1D21, PIH1D2, CCDC136, TEX30, TMEM270, CCDC110, LINC00662, RUVBL2, GTSF1L,
ADAM20, CCT8L2, LYZL1, SPATA31F1, DAB1-AS1, FAM221B, LRRC74A, TTLL13, GOLGA2P9, LYAR, LYZL2, GARIN1B, PP2D1, TMEM210, SPACA1, CIBAR1P2, TXNDC2, SAC3D1, PPP1R2B, PFN4, UBL4B, C11orf65, SSMEM1, RNF38, TCP10L,
SPMIP4, THAP6, ACTL7A, CCDC185, SPACA7, PROCA1, GTF2A2, NUTM1, FTMT, LINC00927, RNF139, DRICH1, TSKS, PPM1G, SUN3, LINC01304, ZC3H11D, C16orf90, FBXW5, PHACTR2-AS1, CPA5, LARGE-AS1, WDR62, TEKTL1, LINC00654
